# RP11-84C13.1

Organism: Homo sapiens
Source: LncTarD

Positively regulated targets (1):
- RUNX2 (RUNX family transcription factor 2): Osteoporosis, ceRNA(miR-23b-3p), cancer progression(-); PMID 34630694
